Carcinoma, Merkel Cell
Homo sapiens, miEAA, HMDD precursor

microRNAs (3):
hsa-mir-34a, hsa-mir-375, hsa-mir-203a
